roaming increased
Caenorhabditis elegans, WormBase phenotype annotations

Animals exhibit an increase in their high-speed movement in the forward direction with brief backward movement compared to control.

Identifier: WBPhenotype:0002319
Parent terms: is a foraging hyperactive; is a roaming variant

Genes whose perturbation gives this phenotype (138):
- 21ur-14233 (ncRNA): (allele) WBPaper00043908
- acd-2 (DEgenerin Like): (allele) WBPaper00043908
- acr-10 (AcetylCholine Receptor): (allele) WBPaper00043908
- acr-11 (AcetylCholine Receptor): (allele) WBPaper00043908
- acr-15 (Acetylcholine receptor subunit alpha-type acr-15): (allele) WBPaper00043908
- acr-18 (AcetylCholine Receptor): (allele) WBPaper00043908
- acr-19 (AcetylCholine Receptor): (allele) WBPaper00043908
- acr-2 (Acetylcholine receptor subunit beta-type acr-2): (allele) WBPaper00043908
- acr-21 (AcetylCholine Receptor): (allele) WBPaper00043908
- acr-23 (Acetylcholine receptor monepantel-1;Betaine receptor acr-23): (allele) WBPaper00043908
- acr-3 (Acetylcholine receptor subunit beta-type acr-3): (allele) WBPaper00043908
- acr-6 (AcetylCholine Receptor): (allele) WBPaper00043908
- apb-1 (AP complex subunit beta): (allele) WBPaper00043908
- asic-2 (Degenerin-like protein asic-2): (allele) WBPaper00043908
- bas-1 (Aromatic-L-amino-acid decarboxylase): (allele) WBPaper00043908
- basl-1 (Aromatic-L-amino-acid decarboxylase): (allele) WBPaper00043908
- C02D4.9 (ncRNA): (allele) WBPaper00043908
- C15C8.6 (Serpentine Receptor, class Z): (allele) WBPaper00043908
- C15C8.8 (uncharacterized protein): (allele) WBPaper00043908
- C46A5.6 (uncharacterized protein): (allele) WBPaper00055961
- cat-2 (Biopterin-dependent aromatic amino acid hydroxylase family profile domain-containing protein;Tyrosine 3-monooxygenase): (allele) WBPaper00043908
- cat-4 (GTP cyclohydrolase 1): (allele) WBPaper00043908
- daf-3 (Smad protein daf-3): (allele) WBPaper00043908
- daf-5 (Ski protein homolog): (allele) WBPaper00043908
- dat-1 (Sodium-dependent dopamine transporter): (allele) WBPaper00043908
- del-1 (Amiloride-sensitive sodium channel subunit alpha;Degenerin del-1): (allele) WBPaper00043908
- del-3 (DEgenerin Like): (allele) WBPaper00055961
- del-4 (Amiloride-sensitive sodium channel): (allele) WBPaper00043908
- del-7 (Acid-sensing ion channel 1-like): (allele) WBPaper00043908; (allele) WBPaper00055961
- del-9 (DEgenerin Like): (allele) WBPaper00043908
- delm-1 (DEgenerin Linked to Mechanosensation): (allele) WBPaper00043908
- delm-2 (DEgenerin Linked to Mechanosensation): (allele) WBPaper00043908
- dnc-1 (Dynactin subunit 1;Dynein associated protein domain-containing protein): (allele) WBPaper00043908
- dop-3 (Dopamine receptor 3): (allele) WBPaper00043908
- eat-16 (RGS domain-containing protein;Regulator of G-protein signaling 7): (allele) WBPaper00043908
- egas-2 (EGF-like domain-containing protein): (allele) WBPaper00043908
- egas-3 (EGF-like domain-containing protein): (allele) WBPaper00043908
- egl-13 (HMG box domain-containing protein;Transcription factor egl-13): (allele) WBPaper00043908
- egl-17 (uncharacterized protein): (allele) WBPaper00043908
- egl-2 (Potassium voltage-gated channel protein eag): (allele) WBPaper00043908
- egl-23 (Potassium channel domain-containing protein): (allele) WBPaper00043908
- egl-28: (allele) WBPaper00043908
- egl-30 (Guanine nucleotide-binding protein subunit alpha): (allele) WBPaper00043908
- egl-36 (Potassium voltage-gated channel protein egl-36): (allele) WBPaper00043908
- egl-40: (allele) WBPaper00043908
- egl-44 (TEA domain-containing protein;Transcription enhancer factor-like protein egl-44): (allele) WBPaper00043908
- egl-9 (Hypoxia-inducible factor prolyl hydroxylase): (allele) WBPaper00043908
- flp-10 (FMRF-Like Peptide): (allele) WBPaper00043908
- flp-11 (SPLDEEDFAPESPLQ-amide): (allele) WBPaper00043908
- flp-12 (FMRF-Like Peptide): (allele) WBPaper00043908
- flp-16 (GQTFVRF-amide): (allele) WBPaper00043908
- flp-17 (FMRF-Like Peptide): (allele) WBPaper00043908
- flp-18 (SVPGVLRF-amide 3): (allele) WBPaper00043908
- flp-19 (WANQVRF-amide): (allele) WBPaper00043908
- flp-25 (FMRF-Like Peptide): (allele) WBPaper00043908
- flp-28 (FMRF-Like Peptide): (allele) WBPaper00043908
- flp-3 (TPLGTMRF-amide): (allele) WBPaper00043908
- flp-33 (FMRF-Like Peptide): (allele) WBPaper00043908
- flp-6 (QQDSEVEREMM): (allele) WBPaper00043908
- gar-2 (G-protein coupled receptors family 1 profile domain-containing protein;Muscarinic acetylcholine receptor gar-2): (allele) WBPaper00043908
- goa-1 (Guanine nucleotide-binding protein G(o) subunit alpha): (allele) WBPaper00043908
- gpa-1 (Guanine nucleotide-binding protein alpha-1 subunit): (allele) WBPaper00043908
- gpa-10 (Guanine nucleotide-binding protein alpha-10 subunit): (allele) WBPaper00043908
- gpa-11 (Guanine nucleotide-binding protein alpha-11 subunit): (allele) WBPaper00043908
- gpa-13 (Guanine nucleotide-binding protein alpha-13 subunit): (allele) WBPaper00043908
- gpa-14 (Guanine nucleotide-binding protein alpha-14 subunit): (allele) WBPaper00043908
- gpa-15 (Guanine nucleotide-binding protein alpha-15 subunit): (allele) WBPaper00043908
- gpa-16 (Guanine nucleotide-binding protein alpha-16 subunit): (allele) WBPaper00043908
- gpa-17 (G Protein, Alpha subunit): (allele) WBPaper00043908
- gpa-2 (Guanine nucleotide-binding protein alpha-2 subunit): (allele) WBPaper00043908
- gpa-3 (Guanine nucleotide-binding protein alpha-3 subunit): (allele) WBPaper00043908
- gpa-4 (Guanine nucleotide-binding protein alpha-4 subunit): (allele) WBPaper00043908
- gpa-5 (Guanine nucleotide-binding protein alpha-5 subunit): (allele) WBPaper00043908
- gpa-7 (Guanine nucleotide-binding protein alpha-7 subunit): (allele) WBPaper00043908
- gpa-8 (Guanine nucleotide-binding protein alpha-8 subunit): (allele) WBPaper00043908
- gpa-9 (Guanine nucleotide-binding protein alpha-9 subunit): (allele) WBPaper00043908
- ins-16 (INSulin related): (allele) WBPaper00043908
- K11G12.9 (ncRNA): (allele) WBPaper00043908
- lev-8 (AcetylCholine Receptor): (allele) WBPaper00043908
- lin-39 (Homeobox protein lin-39): (allele) WBPaper00043908
- lon-2 (LONg): (allele) WBPaper00043908
- lov-1 (Location of vulva defective 1): (allele) WBPaper00043908
- M01A10.7 (ncRNA): (allele) WBPaper00043908
- mod-1 (Serotonin-gated chloride channel mod-1): (allele) WBPaper00043908
- nlp-1 (Neuropeptide-like protein 1): (allele) WBPaper00043908
- nlp-12 (Neuropeptide-Like Protein): (allele) WBPaper00043908
- nlp-14 (Neuropeptide-Like Protein): (allele) WBPaper00043908
- nlp-15 (Neuropeptide-Like Protein): (allele) WBPaper00043908
- nlp-17 (Neuropeptide-Like Protein): (allele) WBPaper00043908
- nlp-18 (Neuropeptide-Like Protein): (allele) WBPaper00043908
- nlp-2 (Neuropeptide-Like Protein): (allele) WBPaper00043908
- nlp-20 (Neuropeptide-Like Protein): (allele) WBPaper00043908
- npr-1 (Neuropeptide receptor npr-1): (allele) WBPaper00043908
- npr-3 (Neuropeptide receptor 3): (allele) WBPaper00043908
- ocr-4 (Ion transport domain-containing protein): (allele) WBPaper00043908
- ocrl-1 (Rho-GAP domain-containing protein): (allele) WBPaper00043908
- odr-3 (Guanine nucleotide-binding protein alpha-17 subunit): (allele) WBPaper00043908
- osm-9 (Ion transport domain-containing protein): (allele) WBPaper00043908
- pkc-1 (Protein kinase C;Protein kinase C-like 1B): (allele) WBPaper00043908
- pmk-1 (Mitogen-activated protein kinase pmk-1): (allele) WBPaper00043908
- rict-1 (RICTOR_N domain-containing protein;Rapamycin-insensitive companion of mTOR domain-containing protein): (allele) WBPaper00053668
- scc-2 (Nipped-B-like protein scc-2): (allele) WBPaper00043908
- sem-4 (Spalt-like protein sem-4): (allele) WBPaper00043908
- ser-1 (G-protein coupled receptors family 1 profile domain-containing protein): (allele) WBPaper00043908
- ser-2 (G-protein coupled receptors family 1 profile domain-containing protein;Tyramine receptor Ser-2): (allele) WBPaper00043908
- ser-5 (G-protein coupled receptors family 1 profile domain-containing protein): (allele) WBPaper00043908
- ser-6 (G-protein coupled receptors family 1 profile domain-containing protein): (allele) WBPaper00043908
- ser-7 (G-protein coupled receptors family 1 profile domain-containing protein): (allele) WBPaper00043908
- snf-10 (Transporter): (allele) WBPaper00043908
- snf-11 (Transporter): (allele) WBPaper00043908
- snf-2 (Transporter): (allele) WBPaper00043908
- snf-4 (pseudo): (allele) WBPaper00043908
- snf-7 (Transporter): (allele) WBPaper00043908
- snf-8 (pseudo): (allele) WBPaper00043908
- spe-26 (Spermatocyte protein spe-26): (allele) WBPaper00066421
- sup-9 (Two pore potassium channel protein sup-9): (allele) WBPaper00043908
- syg-1 (Ig-like domain-containing protein;Synaptogenesis protein syg-1): (allele) WBPaper00043908
- T01B6.1 (uncharacterized protein): (allele) WBPaper00043908
- T19A6.1 (PQ-loop repeat-containing protein 1): (allele) WBPaper00043908
- T19C4.12 (ncRNA): (allele) WBPaper00043908
- T19C4.17 (ncRNA): (allele) WBPaper00043908
- T19C4.19 (ncRNA): (allele) WBPaper00043908
- T19C4.5 (GLOBIN domain-containing protein): (allele) WBPaper00043908
- T19C4.t1 (tRNA-Leu): (allele) WBPaper00043908
- tdc-1 (Tyrosine decarboxylase): (allele) WBPaper00043908
- tom-1 (Lethal giant larvae homologue 2 domain-containing protein;V-SNARE coiled-coil homology domain-containing protein): (allele) WBPaper00043908
- tph-1 (Biopterin-dependent aromatic amino acid hydroxylase family profile domain-containing protein): (allele) WBPaper00044094
- trp-1 (Transient receptor ion channel domain-containing protein;Transient-receptor-potential-like protein): (allele) WBPaper00043908
- trp-2 (Transient receptor ion channel domain-containing protein): (allele) WBPaper00043908
- trpa-2 (Ion_trans domain-containing protein): (allele) WBPaper00043908
- trpl-2 (Ion_trans domain-containing protein): (allele) WBPaper00043908
- unc-105 (Degenerin-like protein unc-105): (allele) WBPaper00043908
- unc-127: (allele) WBPaper00043908
- unc-29 (Acetylcholine receptor subunit beta-type unc-29): (allele) WBPaper00043908
- unc-8 (Degenerin unc-8): (allele) WBPaper00043908
- W07E11.1 (glutamate synthase (NADH)): (allele) WBPaper00043908
- ZK1010.t1 (tRNA-Ser): (allele) WBPaper00043908
- ZK1290.18 (ncRNA): (allele) WBPaper00044094
